# calcineurin-mediated signaling

Organism: Aspergillus nidulans FGSC A4
Source: Gene Ontology annotations
Aspect: biological process
Evidence codes: IBA biological aspect of ancestor; IEA electronic annotation

Any intracellular signal transduction in which the signal is passed on within the cell by activation of a transcription factor as a consequence of dephosphorylation by Ca(2+)-activated calcineurin. The process begins with calcium-dependent activation of the phosphatase calcineurin. Calcineurin is a calcium- and calmodulin-dependent serine/threonine protein phosphatase with a conserved function in eukaryotic species from yeast to humans. In yeast and fungi, calcineurin regulates stress signaling and cell cycle, and sporulation and virulence in pathogenic fungi. In metazoans, calcineurin is involved in cell commitment, organogenesis and organ development and immune function of T-lymphocytes. By a conserved mechanism, calcineurin phosphatase activates fungal Crz1 and mammalian NFATc by dephosphorylation and translocation of these transcription factors to the nucleus to regulate gene expression.

Genes annotated directly (2):
- cnaA: involved in, IBA; IEA
- cnaB (calcineurin regulatory subunit B): involved in, IBA

Identifier: GO:0097720
Synonyms: calcineurin-mediated signalling
Parent terms: is a calcium-mediated signaling
